Organism: Saccharomyces cerevisiae S288C
Source: Gene Ontology annotations
Aspect: biological process
Evidence codes: IBA biological aspect of ancestor; IDA direct assay

Genes annotated directly (1):
- YSA1 (ADP-ribose diphosphatase): involved in, IDA PMID:10542272; IDA PMID:12370179; IBA

Further genes annotated to more specific terms (104):
- ADE1 (phosphoribosylaminoimidazolesuccinocarboxamide synthase)
- ADE12 (adenylosuccinate synthase)
- ADE13 (adenylosuccinase ADE13)
- ADE16 (bifunctional phosphoribosylaminoimidazolecarboxamide formyltransferase/IMP cyclohydrolase ADE16)
- ADE17 (bifunctional phosphoribosylaminoimidazolecarboxamide formyltransferase/IMP cyclohydrolase ADE17)
- ADE2 (phosphoribosylaminoimidazole carboxylase ADE2)
- ADE4 (amidophosphoribosyltransferase)
- ADE57 (bifunctional aminoimidazole ribotide synthase/glycinamide ribotide synthase)
- ADE6 (phosphoribosylformylglycinamidine synthase)
- ADE8 (phosphoribosylglycinamide formyltransferase)
- ADK1 (adenylate kinase ADK1)
- ADK2 (adenylate kinase ADK2)
- ADO1 (adenosine kinase)
- AMD1 (AMP deaminase)
- APT1 (adenine phosphoribosyltransferase APT1)
- APT2 (adenine phosphoribosyltransferase APT2)
- ATP1 (F1F0 ATP synthase subunit alpha)
- ATP14 (F1F0 ATP synthase subunit h)
- ATP15 (F1F0 ATP synthase subunit epsilon)
- ATP16 (F1F0 ATP synthase subunit delta)
- ATP17 (F1F0 ATP synthase subunit f)
- ATP18 (F1F0 ATP synthase subunit i)
- ATP19 (F1F0 ATP synthase subunit k)
- ATP2 (F1F0 ATP synthase subunit beta)
- ATP20 (F1F0 ATP synthase subunit g)
- ATP3 (F1F0 ATP synthase subunit gamma)
- ATP4 (F1F0 ATP synthase subunit 4)
- ATP5 (F1F0 ATP synthase subunit 5)
- ATP6 (F1F0 ATP synthase subunit a)
- ATP7 (F1F0 ATP synthase subunit d)
- ATP8 (F1F0 ATP synthase subunit 8)
- CDC19 (pyruvate kinase CDC19)
- CDC48 (AAA family ATPase CDC48)
- CDD1 (cytidine deaminase)
- CYR1 (adenylate cyclase)
- DAS2 (putative uridine kinase DAS2)
- EMI2 (putative glucokinase)
- ENO1 (phosphopyruvate hydratase ENO1)
- ENO2 (phosphopyruvate hydratase ENO2)
- ERR1 (phosphopyruvate hydratase ERR1)
- ERR2 (phosphopyruvate hydratase ERR2)
- ERR3 (phosphopyruvate hydratase ERR3)
- FBA1 (fructose-bisphosphate aldolase FBA1)
- FBP1 (fructose 1,6-bisphosphate 1-phosphatase)
- FCY1 (cytosine deaminase)
- FMN1 (riboflavin kinase)
- FUR1 (uracil phosphoribosyltransferase)
- GLK1 (glucokinase)
- GPM1 (phosphoglycerate mutase GPM1)
- GPM2 (phosphoglycerate mutase family protein GPM2)
- GPM3 (phosphoglycerate mutase family protein GPM3)
- GUA1 (GMP synthase (glutamine-hydrolyzing))
- GUK1 (guanylate kinase)
- HPT1 (hypoxanthine phosphoribosyltransferase)
- HXK1 (hexokinase 1)
- HXK2 (hexokinase 2)
- IMD2 (IMP dehydrogenase IMD2)
- IMD3 (IMP dehydrogenase IMD3)
- IMD4 (IMP dehydrogenase IMD4)
- ISN1 (IMP 5'-nucleotidase)
- MCO10 (Mco10p)
- MET14 (adenylyl-sulfate kinase)
- MET3 (sulfate adenylyltransferase)
- NCA3 (SUN family protein NCA3)
- NGK1 (hexokinase)
- OLI1 (F0 ATP synthase subunit c)
- PDE1 (3',5'-cyclic-nucleotide phosphodiesterase PDE1)
- PFK1 (6-phosphofructokinase subunit alpha)
- PFK2 (6-phosphofructokinase subunit beta)
- PGI1 (glucose-6-phosphate isomerase)
- PGK1 (phosphoglycerate kinase)
- PRS1
- PRS2
- PRS3
- PRS4
- PRS5
- PYK2 (pyruvate kinase PYK2)
- RNR1 (ribonucleotide-diphosphate reductase subunit RNR1)
- RNR2 (ribonucleotide-diphosphate reductase subunit RNR2)
- RNR3 (ribonucleotide-diphosphate reductase subunit RNR3)
- RNR4 (ribonucleotide-diphosphate reductase subunit RNR4)
- SHB17 (sedoheptulose-bisphosphatase)
- SNZ2 (pyridoxine biosynthesis protein SNZ2)
- TDH1 (glyceraldehyde-3-phosphate dehydrogenase (phosphorylating) TDH1)
- TDH2 (glyceraldehyde-3-phosphate dehydrogenase (phosphorylating) TDH2)
- TDH3 (glyceraldehyde-3-phosphate dehydrogenase (phosphorylating) TDH3)
- TIM11 (F1F0 ATP synthase subunit e)
- TPI1 (triose-phosphate isomerase TPI1)
- URA1 (dihydroorotate dehydrogenase)
- URA10 (orotate phosphoribosyltransferase URA10)
- URA2 (bifunctional carbamoylphosphate synthetase/aspartate transcarbamylase)
- URA3 (orotidine-5'-phosphate decarboxylase)
- URA4 (dihydroorotase)
- URA5 (orotate phosphoribosyltransferase URA5)
- URA6 (bifunctional uridylate/adenylate kinase)
- URA7 (CTP synthase URA7)
- URA8 (CTP synthase URA8)
- URH1 (trifunctional uridine nucleosidase/nicotinamide riboside hydrolase/nicotinic acid riboside hydrolase)
- URK1 (uridine kinase URK1)
- VMA1 (H(+)-transporting V1 sector ATPase subunit A)
- VMA2 (H(+)-transporting V1 sector ATPase subunit B)
- XPT1 (xanthine phosphoribosyltransferase)
- YND1 (apyrase)
- YNK1 (nucleoside diphosphate kinase)

GO term: ribose phosphate metabolic process
The chemical reactions and pathways involving ribose phosphate, any phosphorylated ribose sugar.
Identifier: GO:0019693
Synonyms: ribose phosphate metabolism
Parent terms: is a organophosphate metabolic process; is a carbohydrate derivative metabolic process
Child terms with annotated genes: ribonucleotide metabolic process (98); ribose phosphate biosynthetic process (71); 5-phosphoribose 1-diphosphate metabolic process (5)
